GO term: protein-containing complex assembly
Species: Candida parapsilosis CDC317
Database: Gene Ontology annotations
Description: The aggregation, arrangement and bonding together of a set of macromolecules to form a protein-containing complex.
Identifier: GO:0065003
Synonyms: cellular protein complex assembly
Parent terms: is a cellular component assembly; is a protein-containing complex organization
Child terms with annotated genes: tubulin complex assembly (3); NADH dehydrogenase complex assembly (3); SCF complex assembly (1); cytochrome complex assembly (5); protein-RNA complex assembly (11); mitochondrial respiratory chain complex assembly (7); clathrin coat assembly (1); protein polymerization (6); protein complex oligomerization (2); kinetochore assembly (7); protein-DNA complex assembly (11); proton-transporting two-sector ATPase complex assembly (1); mitochondrial outer membrane translocase complex assembly (1); DNA repair complex assembly (2)
Aspect: biological process
Evidence codes: IEA electronic annotation

Genes annotated directly (1):
- CPAR2_300510 (uncharacterized protein): acts upstream of or within, IEA

Further genes annotated to more specific terms (51):
- ARC19 (Arc19p)
- ARC35 (Arc35p)
- ARP3 (actin-related protein 3)
- ARP8 (Arp8p)
- ASF1 (nucleosome assembly factor)
- BNI1 (formin)
- BRF1 (transcription factor TFIIIB subunit)
- CDC45 (DNA replication initiation factor)
- CHL4 (Chl4p)
- CPAR2_103020 (uncharacterized protein)
- CPAR2_103040 (uncharacterized protein)
- CPAR2_104480 (U4/U6-U5 snRNP complex subunit)
- CPAR2_104700 (uncharacterized protein)
- CPAR2_105280 (uncharacterized protein)
- CPAR2_106280 (ATP synthase complex assembly protein)
- CPAR2_201100 (uncharacterized protein)
- CPAR2_203840 (uncharacterized protein)
- CPAR2_204010 (chromatin-remodeling ATPase)
- CPAR2_211300 (mRNA splicing protein)
- CPAR2_212200 (uncharacterized protein)
- CPAR2_212240 (uncharacterized protein)
- CPAR2_213490 (J-type chaperone)
- CPAR2_303160 (uncharacterized protein)
- CPAR2_400170 (uncharacterized protein)
- CPAR2_402530 (uncharacterized protein)
- CPAR2_405070 (uncharacterized protein)
- CPAR2_501090 (uncharacterized protein)
- CPAR2_501980 (mRNA splicing protein)
- CPAR2_502370 (uncharacterized protein)
- CPAR2_502520 (membrane insertase)
- CPAR2_502540 (uncharacterized protein)
- CPAR2_601400 (deubiquitination module subunit)
- CPAR2_601990 (uncharacterized protein)
- CPAR2_602800 (uncharacterized protein)
- CPAR2_702860 (uncharacterized protein)
- CPAR2_800380 (uncharacterized protein)
- CPAR2_800920 (uncharacterized protein)
- DLH1 (recombinase)
- DPB2 (DNA polymerase epsilon noncatalytic subunit)
- HHO1 (histone)
- HTA3 (histone H2AZ)
- MRT4 (Mrt4p)
- MSS51 (Mss51p)
- PFY1 (profilin)
- POL2 (DNA polymerase epsilon catalytic subunit)
- RAD51 (recombinase)
- RPS28B (40S ribosomal protein eS28)
- SCO1 (Cu-binding protein)
- SMD3 (mRNA splicing protein)
- SUA71 (transcription factor TFIIB)
- TIP120 (Tip120p)
